Organism: Homo sapiens
Source: KEA3, NetworKIN library
Content: substrates predicted by NetworKIN

Predicted substrates (25):
AXIN1 CD74 CDC25A CDKN1B CERT1 CSN1S1 CSNK1G2 FOXO1 GLI1 GLI2 GLI3 IRF3 KCNIP3 LRP6 MDM4 NCK1 PER1 PER2 PPP1R14A SMAD3 TOP2A TP53 YWHAB YWHAQ YWHAZ

Kinase: CK1gamma2
